regulation of translational elongation
Canis lupus familiaris, Gene Ontology annotations

Any process that modulates the frequency, rate, extent or accuracy of translational elongation.

Identifier: GO:0006448
Parent terms: is a regulation of translation
Regulates: regulates translational elongation
Child terms with annotated genes: negative regulation of translational elongation (2); positive regulation of translational elongation (4); regulation of cytoplasmic translational elongation (1); regulation of translational frameshifting (1)
Aspect: biological process
Evidence codes: IEA electronic annotation

Genes annotated directly (2):
- ALKBH1 (alkB homolog 1, histone H2A dioxygenase): involved in, IEA
- METTL18 (methyltransferase 18, RPL3 N3(tau)-histidine): involved in, IEA

Further genes annotated to more specific terms (6):
- SRP9 (signal recognition particle 9)
- EIF5A2 (eukaryotic translation initiation factor 5A2)
- SMYD5 (SMYD family member 5)
- USP16 (ubiquitin specific peptidase 16)
- SHFL (shiftless antiviral inhibitor of ribosomal frameshifting)
- EIF5A (eukaryotic translation initiation factor 5A)
